Organism: Mus musculus
Source: Alliance of Genome Resources curated wild-type expression
Aspect: anatomical structure

Genes expressed here (2):
- Gja1 (gap junction protein, alpha 1): (TS24, RNA in situ) PMID:7771689; (TS24, immunohistochemistry) PMID:7771689
- Gjb2 (gap junction protein, beta 2): (TS22, knock-in reporter) PMID:14686892

Further genes annotated to more specific terms (3):
Gpx7, Arx, Ric8a

Structure: brain arachnoid mater
Identifier: EMAPA:32661
Parent terms: part of arachnoid mater; part of brain meninges
Child terms with annotated genes: midbrain arachnoid mater (1); forebrain arachnoid mater (3)
